protein localization to nucleus
Danio rerio, FishEnrichr library Phenotype GeneRIF Predicted zscore

Set type: genes predicted for the term from their co-expression with genes already linked to it

Genes (61):
wnt5b ackr3b krt8 plod1a akt2 sae1 hoxd4a amotl2a gpc4 fgf3 dusp6 ajuba fbl nog1 sulf1 net1 her8a pes1 neurog1 ewsr1a lfng smo ism1 col18a1a naca
rpl5a fzd7a alcamb wls cemip2 ybx1 lamb1a rock2a rab11a ssrp1a vangl2 dld ephb4b dtnba yap1 prim1 fgfr1a tfap2a arf1 rpl36 jam3b bms1 cdkn1ca serpinh1b dlx3b
metap2b boc enc3 cdh2 rps19 pard6gb selenoh gar1 sec31a dla znf503
